Transcription factor: Dmel\CG6254 (uncharacterized protein)
Species: Drosophila melanogaster
Database: TFLink, small- and large-scale evidence

Targets (37):
- Adk2 (Adenosine kinase 2)
- ana2 (anastral spindle 2)
- AP-1gamma (Adaptor Protein complex 1, gamma subunit)
- CaMKI (Calcium/calmodulin-dependent protein kinase I)
- CG10555 (uncharacterized protein)
- CG11052 (uncharacterized protein)
- CG13751 (uncharacterized protein)
- CG15561 (uncharacterized protein)
- CG17597 (uncharacterized protein)
- CG30419 (uncharacterized protein)
- CG3223 (uncharacterized protein)
- CG32365 (uncharacterized protein)
- CG33017 (uncharacterized protein)
- CG33017-RB
- CG43954 (uncharacterized protein)
- CG7943 (uncharacterized protein)
- CG9300 (uncharacterized protein)
- Dab (Disabled)
- gus (gustavus)
- Khc (Kinesin heavy chain)
- Lasp (lasp)
- Lrrk (Leucine-rich repeat kinase)
- Ltn1 (Listerin E3 ubiquitin protein ligase 1)
- Msp300 (Muscle-specific protein 300 kDa)
- ND-13A (NADH dehydrogenase (ubiquinone) 13 kDa A subunit)
- Oda (Ornithine decarboxylase antizyme)
- Oga (O-GlcNAcase)
- Pi3K92E (Phosphatidylinositol 3-kinase 92E)
- pnt (pointed)
- Polr2E (RNA polymerase II, I and III subunit E)
- Pten (Phosphatase and tensin homolog)
- RpL32 (Ribosomal protein L32)
- ScpX (Sterol carrier protein X-related thiolase)
- sff (sugar-free frosting)
- Sin3A (Sin3A)
- Smyd5 (SET and MYND domain containing, class 5)
- Srrm1 (Serine-arginine repetitive matrix 1)
